Thermobifida alba: curated Gene Ontology annotations
Source: UniProt-GOA
Evidence codes: EXP inferred from experiment; IDA direct assay; ISS sequence or structural similarity

acetylesterase activity (molecular function, GO:0008126)
- est2 (Cutinase est2): enables, EXP PMID:20393707; enables, EXP PMID:22183084

cutinase activity (molecular function, GO:0050525)
- est2: enables, IDA PMID:20393707

extracellular region (cellular component, GO:0005576)
- est2: located in, ISS
- est1 (Cutinase est1): located in, ISS

periplasmic space (cellular component, GO:0042597)
- est2: located in, ISS
- est1: located in, ISS
